# GOBP_NUCLEOBASE_CONTAINING_SMALL_MOLECULE_METABOLIC_PROCESS

Organism: Mus musculus
Source: MSigDB 2026.2.Mm, GO biological process

nucleobase-containing small molecule metabolic process

Members (715):
1700009N14Rik, Abcc6, Abcc9, Abcd1, Acaa2, Acaca, Acacb, Acadsb, Acat1, Acat2, Acly, Acnat1, Acnat2, Aco1, Acot1, Acot10, Acot11, Acot12, Acot2, Acot3, Acot4, Acot5, Acot6, Acot7, Acot8,
Acot9, Acp3, Acsl1, Acsl3, Acsl4, Acsl5, Acsl6, Acsm1, Acsm2, Acsm3, Acsm4, Acsm5, Acss1, Acss2, Actn3, Ada, Adal, Adcy1, Adcy10, Adcy2, Adcy3, Adcy4, Adcy5, Adcy6, Adcy7,
Adcy8, Adcy9, Adcyap1, Adcyap1r1, Adi1, Adk, Adnp, Adora2b, Adpgk, Adsl, Adss1, Adss2, Afmid, Ahcy, Ahcyl1, Ahcyl2, Ak1, Ak2, Ak3, Ak4, Ak5, Ak9, Aldh1l1, Aldh1l2, Aldh6a1,
Aldoa, Aldoart2, Aldob, Aldoc, Alpi, Amdhd2, Ampd1, Ampd2, Ampd3, Antkmt, Aox1, Apip, App, Aprt, Arl2, Arnt, Art2b, Aspdh, Atg5lrt, Atic, Atp1a2, Atp1b1, Atp2b2, Atp5f1a, Atp5f1b,
Atp5f1c, Atp5f1d, Atp5f1e, Atp5if1, Atp5mc1, Atp5mc2, Atp5mc3, Atp5me, Atp5mf, Atp5mg, Atp5pb, Atp5pd, Atp5pf, Atp5po, Atp6v1a, Atp6v1b1, Atp6v1b2, Atp7a, Atpsckmt, B3galnt2, B4galnt2, Baat, Bad, Bckdha, Bckdhb,
Bckdk, Bcl2l1, Bcl2l13, Bend3, Bloc1s6, Bpgm, Cacnb4, Cad, Cant1, Cartpt, Cbfa2t3, Cda, Cdadc1, Cdk1, Ces1d, Cfh, Clpx, Cmah, Cmas, Cmpk1, Cmpk2, Cnp, Coasy, Col6a1, Cox11,
Cox6b2, Cps1, Crot, Cs, Csgalnact1, Csl, Ctns, Ctps1, Ctps2, Cyb5r4, Dbt, Dcakd, Dck, Dctd, Dctpp1, Dcxr, Ddit4, Dera, Dgat1, Dgat2, Dguok, Dhodh, Dip2a, Dlat, Dld,
Dlst, Dnajc30, Dnm1l, Dnph1, Dpyd, Dpys, Dtymk, Dut, Ednrb, Efl1, Ehhadh, Eif6, Elovl1, Elovl3, Elovl4, Elovl5, Elovl6, Elovl7, Eno1, Eno2, Eno3, Eno4, Enoph1, Enpp1, Enpp3,
Enpp4, Enpp5, Entpd1, Entpd2, Entpd3, Entpd4, Entpd5, Entpd6, Entpd7, Entpd8, Ep300, Epha2, Esrrb, Extl2, Fabp1, Fam210b, Fam3a, Far1, Far2, Fasn, Fbp1, Fcsk, Fdx1, Fhit, Fignl1,
Fis1, Fitm2, Fkrp, Flad1, Flcn, Fmo2, Foxk1, Foxk2, Fpgt, Fuom, Fut8, Fzr1, G6pd2, G6pdx, Gale, Galk1, Galk2, Galt, Gapdh, Gapdhrt, Gapdhrt2, Gapdhs, Gars1, Gart, Gcdh,
Gck, Gda, Gfpt1, Gfpt2, Gfus, Gimap7, Git1, Glyat, Gm45837, Gm4952, Gmds, Gmppa, Gmppb, Gmpr, Gmpr2, Gmps, Gnai3, Gnat1, Gne, Gnmt, Gnpda1, Gnpda2, Gnpnat1, Got1, Got2,
Gpam, Gpat4, Gpd1, Gpd1l, Gpd2, Gpi1, Gpr87, Gtpbp1, Guca1a, Guca2b, Gucy1a1, Gucy1a2, Gucy1b1, Gucy1b2, Gucy2c, Gucy2d, Gucy2e, Gucy2f, Gucy2g, Guk1, H6pd, Haao, Hdac4, Hddc2, Hif1a,
Hint1, Hk1, Hk2, Hk3, Hkdc1, Hmgcl, Hmgcr, Hmgcs1, Hmgcs2, Hnf1a, Hnf4a, Hpca, Hprt1, Hrh3, Hsd11b1, Hsd17b4, Hspa12a, Hspa1a, Hspa1b, Hspa8, Htr2a, Icmt, Idh1, Idh2, Ido1,
Ido2, Ier3, Ifng, Igf1, Il3, Il4, Impdh1, Impdh2, Ins1, Ins2, Insr, Itpa, Jmjd8, Kars1, Kdm1a, Khk, Kmo, Kynu, Lacc1, Ldhb, Ldhc, Ldhd, Letmd1, Lipa, Lrrk2,
Macrod1, Macrod2, Macroh2a1, Map2k1, Mapk1, Mccc2, Mcee, Mdh1, Mdh1b, Mdh2, Me1, Me2, Mfn1, Mfsd8, Mir1a-1, Mir1a-2, Mlst8, Mlxipl, Mlycd, Mmut, Mpc1, Mpc2, Mpi, Mri1, mt-Atp6,
mt-Atp8, mt-Nd1, mt-Nd2, mt-Nd3, mt-Nd4, mt-Nd4l, mt-Nd5, mt-Nd6, Mtap, Mtch2, Mthfd1, Mtor, Mtrr, Mttp, Mvd, Mvk, Myc, Myh3, Myh6, Myh7, Myh8, Myog, Nadk, Nadk2, Nadsyn1,
Nagk, Nampt, Nanp, Nans, Naprt, Naxd, Naxe, Ncf1, Ncf2, Ncor1, Ndufa1, Ndufa10, Ndufa11, Ndufa12, Ndufa13, Ndufa2, Ndufa3, Ndufa5, Ndufa6, Ndufa7, Ndufa8, Ndufa9, Ndufab1, Ndufb1, Ndufb10,
Ndufb11, Ndufb2, Ndufb3, Ndufb4, Ndufb5, Ndufb6, Ndufb7, Ndufb8, Ndufb9, Ndufc1, Ndufc2, Ndufs1, Ndufs2, Ndufs3, Ndufs4, Ndufs5, Ndufs6, Ndufs7, Ndufs8, Ndufv1, Ndufv2, Ndufv3, Nme1, Nme2, Nme3,
Nme4, Nme5, Nme6, Nme7, Nme9, Nmnat1, Nmnat2, Nmnat3, Nmrk1, Nmrk2, Nnmt, Nnt, Noct, Nppa, Nppb, Nppc, Npr1, Npr2, Npr3, Nqo1, Nt5c, Nt5c1a, Nt5c1b, Nt5c2, Nt5c3,
Nt5e, Nt5el, Nt5m, Ntsr1, Nudt1, Nudt10, Nudt11, Nudt12, Nudt14, Nudt15, Nudt16, Nudt17, Nudt18, Nudt19, Nudt2, Nudt3, Nudt4, Nudt5, Nudt7, Nudt8, Nudt9, Nupr1, Oard1, Oas1a, Oasl2,
Oga, Ogdh, Ogt, Ola1, Opa1, Ostn, Oxct2a, Oxsm, P2rx7, Paics, Pals1, Pals2, Pank1, Pank2, Pank3, Pank4, Papss1, Papss2, Parg, Parp1, Parp14, Pcca, Pcx, Pde10a, Pde1a,
Pde4a, Pde4b, Pde4c, Pde4d, Pde5a, Pde7a, Pde7b, Pde8a, Pde8b, Pde9a, Pdha1, Pdha2, Pdhb, Pdhx, Pdk1, Pdk2, Pdk3, Pdk4, Pdp1, Pdpr, Pfas, Pfkfb1, Pfkfb2, Pfkfb3, Pfkfb4,
Pfkl, Pfkm, Pfkp, Pgam1, Pgam2, Pgd, Pgk1, Pgk2, Pgls, Pgm2, Pgm3, Pid1, Pklr, Pkm, Pmm1, Pmm2, Pmvk, Pnp, Pnp2, Ppara, Ppargc1a, Ppat, Ppcdc, Ppcs, Ppp2ca,
Prkaa1, Prkaa2, Prkaca, Prkag1, Prkag2, Prkag3, Prkn, Prps1, Prps1l1, Prps1l3, Prps2, Prpsap1, Prpsap2, Prxl2c, Psen1, Ptgdr, Ptger2, Ptger3, Ptger4, Pth2, Qng1, Qprt, Rab23, Ran, Rasl2-9,
Rbks, Rd3, Rfk, Rhoa, Rhoq, Rnaseh2b, Rora, Rpe, Rpia, Rptor, Rrm1, Rrm2, Rrm2b, Rundc3a, S100a1, Samhd1, Sarm1, Sdha, Sdhb, Sdhc, Sdhd, Selenon, Shmt1, Shpk, Sirt4,
Sirt6, Slc1a3, Slc25a11, Slc25a12, Slc25a13, Slc25a16, Slc25a18, Slc25a22, Slc25a25, Slc25a42, Slc25a51, Slc27a3, Slc2a6, Slc35c1, Slc37a2, Slc4a1, Slc4a4, Slc4a7, Snca, Sphk2, Src, Stat3, Stoml2, Sucla2, Suclg1,
Suclg2, Sult1b1, Sult1c1, Sult1e1, Sult2a1, Sult2a2, Sult2a3, Sult2a4, Sult2a5, Sult2a6, Sult2a7, Sult2a8, Sult2b1, Tafazzin, Taldo1, Tbpl1, Tet2, Tgds, Tgfb1, Them5, Tigar, Tk1, Tk2, Tkfc, Tkt,
Tktl2, Tmsb4x, Tpi1, Tpk1, Trem2, Trex1, Trim63, Trp53, Tspo, Ttr, Tymp, Tyms, Uap1, Uap1l1, Uchl1, Uck1, Uck2, Uckl1, Ucp2, Ugdh, Uggt1, Uggt2, Ugp2, Umps, Uox,
Upb1, Upp1, Upp2, Uprt, Urad, Urah, Uxs1, Vcp, Vdac1, Vnn1, Xdh, Xpo4, Yap1, Zbtb20, Zbtb7a

Exact source: GO:0055086
